Organism: Bos taurus
Source: Gene Ontology annotations
Aspect: cellular component
Evidence codes: IBA biological aspect of ancestor; IEA electronic annotation

Genes annotated directly (3):
- ERN1 (endoplasmic reticulum to nucleus signaling 1): part of, IEA
- TRAF2 (TNF receptor associated factor 2): part of, IBA; IEA
- ERN2 (endoplasmic reticulum to nucleus signaling 2): part of, IBA; IEA

GO term: IRE1-TRAF2-ASK1 complex
A protein complex of the endoplasmic reticulum membrane that consists of IRE1 (Inositol-requiring enzyme-1), TRAF2 (TNF receptor-associated factor 2) and ASK1 (Apoptosis signal-regulating kinase 1, a MAP3K).
Identifier: GO:1990604
Parent terms: is a membrane protein complex; is a endoplasmic reticulum protein-containing complex; part of endoplasmic reticulum membrane
